Relations of Homo sapiens ARHGEF4 in curated interaction databases, through Pathway Commons

ARHGEF4 interacts with ADAM10 (IntAct) [PMID 25036101]; ANKRD13A (BioGRID) [PMID 33961781]; APC (BIND/IntAct/DIP/BioGRID/HPRD) [PMID 10947987, 15572129, 17145773, 22000517, 33961781]; ASB14 (BioGRID) [PMID 33961781]; BPGM (BioGRID) [PMID 33961781]; BTBD1 (BioGRID) [PMID 33961781]; CCDC86 (BioGRID) [PMID 32203420]; CDC42 (IntAct/DIP/BioGRID) [PMID 17145773, 17704816, 32203420]; CHCHD3 (BioGRID) [PMID 32203420]; CIAO2A (BioGRID) [PMID 33961781]; CLTA (BioGRID) [PMID 32203420]; CLU (IntAct) [PMID 31413325]; CTNNB1 (HPRD) [PMID 10947987]; CYCS (BioGRID) [PMID 32203420]; D2HGDH (BioGRID) [PMID 33961781]; DHDH (BioGRID) [PMID 33961781]; DISC1 (IntAct) [PMID 31413325]; DNAH12 (BioGRID) [PMID 33961781]; DPY30 (BioGRID) [PMID 32203420]; EBNA1BP2 (IntAct/BioGRID) [PMID 32203420]; EIF6 (IntAct/BioGRID) [PMID 32203420]; EXOC1 (IntAct) [PMID 31413325]; F12 (BioGRID) [PMID 33961781]; FLOT1 (BioGRID) [PMID 32203420]; FUBP3 (IntAct/BioGRID) [PMID 32203420].
ARHGEF4 interacts with HLA-B (IntAct/BioGRID) [PMID 20936779]; HNRNPL (BioGRID) [PMID 28611215]; HSF2BP (IntAct/BioGRID) [PMID 32296183]; INF2 (BioGRID) [PMID 33961781]; KHDRBS1 (BioGRID) [PMID 22745667]; KNOP1 (IntAct/BioGRID) [PMID 32203420]; MBD3 (BioGRID) [PMID 32203420]; MLF2 (IntAct/BioGRID) [PMID 32203420]; MOV10 (BioGRID) [PMID 22658674]; NEDD8 (IntAct) [PMID 18274552]; NUP35 (IntAct/BioGRID) [PMID 32203420]; NXF1 (BioGRID) [PMID 22658674]; PLEC (BioGRID) [PMID 32203420]; PPIB (BioGRID) [PMID 32203420]; PPIL4 (BioGRID) [PMID 32203420]; PRPF6 (BioGRID) [PMID 32203420]; RAC1 (IntAct/BioGRID) [PMID 10947987, 20936779]; RBM22 (IntAct/BioGRID) [PMID 32203420]; RHOA (BioGRID/HPRD) [PMID 10947987, 32203420]; RPS29 (BioGRID) [PMID 32203420]; SERPINH1 (BioGRID) [PMID 32203420]; SLAIN2 (IntAct/BioGRID) [PMID 32203420]; SMC1A (BioGRID) [PMID 32203420]; SMC3 (BioGRID) [PMID 32203420]; SNRPF (BioGRID) [PMID 32203420].
ARHGEF4 interacts with SPATA13 (IntAct) [PMID 17145773]; SULT1C4 (BioGRID) [PMID 33961781]; TMCC1 (IntAct/BioGRID) [PMID 30021884]; TOP3B (BioGRID) [PMID 35748872]; TOR1AIP1 (BioGRID) [PMID 32203420]; TP53 (BioGRID) [PMID 32203420]; TPX2 (BioGRID) [PMID 32203420]; TRIM25 (BioGRID) [PMID 29117863]; WDR74 (IntAct/BioGRID) [PMID 32203420]; YWHAB (IntAct/BioGRID) [PMID 36931259]; YWHAE (IntAct/BioGRID) [PMID 33961781, 36931259]; YWHAG (IntAct/BioGRID) [PMID 28514442, 33961781, 36931259]; YWHAH (IntAct/BioGRID) [PMID 28514442, 33961781, 36931259]; YWHAQ (IntAct/BioGRID) [PMID 33961781, 36931259]; YWHAZ (IntAct/BioGRID) [PMID 33961781, 36931259]; ZC3H14 (BioGRID) [PMID 32203420].